Organism: Mus musculus
Source: miEAA, miRTarBase mature

microRNAs (17):
- mmu-let-7b-5p
- mmu-miR-1b-5p
- mmu-miR-297b-3p
- mmu-miR-329-3p
- mmu-miR-362-3p
- mmu-miR-466a-3p
- mmu-miR-466b-3p
- mmu-miR-466c-3p
- mmu-miR-466d-3p
- mmu-miR-466e-3p
- mmu-miR-466f-3p
- mmu-miR-466i-3p
- mmu-miR-466m-3p
- mmu-miR-466o-3p
- mmu-miR-466p-3p
- mmu-miR-467g
- mmu-miR-694

microRNA set: Zfp462
